Organism: Homo sapiens
Source: Enrichr library BioPlex 2017
Set type: proteins that physically interact with the named protein or belong to its complex
Resource: http://bioplex.hms.harvard.edu/

Genes (52):
- ACP2 (acid phosphatase 2, lysosomal)
- AGPAT3 (1-acylglycerol-3-phosphate O-acyltransferase 3)
- AGPAT4 (1-acylglycerol-3-phosphate O-acyltransferase 4)
- BCL2L13 (BCL2 like 13)
- CKAP4 (cytoskeleton associated protein 4)
- CMTM4 (CKLF like MARVEL transmembrane domain containing 4)
- CYB5R1 (cytochrome b5 reductase 1)
- DGAT1 (diacylglycerol O-acyltransferase 1)
- ELOVL4 (ELOVL fatty acid elongase 4)
- ELOVL5 (ELOVL fatty acid elongase 5)
- FITM2 (fat storage inducing transmembrane protein 2)
- FKRP (fukutin related protein)
- FLVCR1 (FLVCR choline and heme transporter 1)
- GHITM (growth hormone inducible transmembrane protein)
- GNPAT (glyceronephosphate O-acyltransferase)
- GOLM1 (golgi membrane protein 1)
- GPHRA (golgi pH regulator A)
- GPRC5C (G protein-coupled receptor class C group 5 member C)
- HS2ST1 (heparan sulfate 2-O-sulfotransferase 1)
- LEMD2 (LEM domain nuclear envelope protein 2)
- LNPK (lunapark, ER junction formation factor)
- MAVS (mitochondrial antiviral signaling protein)
- MBOAT7 (membrane bound acylglycerophosphatidylinositol O-acyltransferase MBOAT7)
- MGAT5 (alpha-1,6-mannosylglycoprotein 6-beta-N-acetylglucosaminyltransferase)
- MTCH2 (mitochondrial carrier 2)
- NAT14 (N-acetyltransferase 14 (putative))
- NDC1 (NDC1 transmembrane nucleoporin)
- PARL (presenilin associated rhomboid like)
- PIGW (phosphatidylinositol glycan anchor biosynthesis class W)
- PRAF2 (PRA1 domain family member 2)
- RAC3 (Rac family small GTPase 3)
- SGPP1 (sphingosine-1-phosphate phosphatase 1)
- SLC19A2 (solute carrier family 19 member 2)
- SLC35B2 (solute carrier family 35 member B2)
- SLC39A1 (solute carrier family 39 member 1)
- SLC67A1 (solute carrier family 67 member 1)
- STX12 (syntaxin 12)
- STX4 (syntaxin 4)
- SYNGR2 (synaptogyrin 2)
- TIMM29 (translocase of inner mitochondrial membrane 29)
- TMEM11 (transmembrane protein 11)
- TMEM120B (transmembrane protein 120B)
- TMEM186 (transmembrane protein 186)
- TMEM223 (transmembrane protein 223)
- TMEM268 (transmembrane protein 268)
- TMT1A (thiol methyltransferase 1A)
- TSPAN15 (tetraspanin 15)
- TVP23C (trans-golgi network vesicle protein 23 homolog C)
- YIPF4 (Yip1 domain family member 4)
- YIPF6 (Yip1 domain family member 6)
- ZDHHC21 (zDHHC palmitoyltransferase 21)
- ZDHHC9 (zDHHC palmitoyltransferase 9)

Gene set: SLC7A1
